# YD8

Organism: Homo sapiens
Source: Harmonizome dataset CCLE Cell Line Gene Expression Profiles
Set type: cell line
Association: gene-cell line associations by differential expression of gene across cell lines
Measurement: gene expression by microarray

cell line derived from upper_aerodigestive_tract (Cancer Cell Line Encyclopedia)

High expression (195):
RAB12, ACOT9, GGT5, TECPR2, FOXL2, ZFYVE1, POM121L9P, ZFX, OR51M1, ANKFY1, RTP3, FIBIN, BICD1, LOC440028, ZRANB1, CPZ, LINC00685, DENND2B, XPO6, CPA4, ALG10, LOC286190, ZNFX1, ZSWIM8, ATG14,
CTSA, CSN3, PI4K2A, CBLN3, AREL1, EFNB3, SSPN, SPECC1, SLC30A9, DOCK1, MARCKS, ATG2A, CAP1, SLC38A7, BRWD1-AS1, XAF1, IPO8, PAPLN, NATD1, FHIP2A, SMPX, B4GALNT2, LOC100506172, USP9X, KDM6A,
NPBWR1, RLF, GARRE1, VASH1, IFIT1, TJP1, STAT2, FBLN2, OBSL1, PPP2R5B, ZMPSTE24, TK2, GLIPR2, ZFYVE26, PYROXD2, ITSN1, NYAP2, RIGI, IFIT3, LACTB, NPC2, MMP13, IRF9, CAPRIN2, UBA1,
HELZ2, PLA2R1, LOC145474, IFI27, OPTN, CHD8, CCS, EPYC, SYAP1, KDM5C, P3H1, SYT15, UBE2D1, LOC100507033, MEGF6, TRIM21, PHF23, HERC6, CALCOCO1, ZNF691, GABRE, IQSEC2, CLIC3, TRIML2, RAB5A,
DAPK1-IT1, ABCB11, FSTL3, PPP4R1, L3HYPDH, PACS2, GPR158, SLIT3, IFT52, FZD2, CCN5, CDC42BPB, DAPK1, LTBP2, LINC01554, THBS3, COL5A1, LAMB2, DYSF, RBM43, ERMAP, LRRC42, LINC02880, EBF4, USP40,
IFIT5, NDUFS4, ABR, MICU1, TGM7, CRISPLD2, LRRC41, CEP170B, PSEN1, SPIN1, PAMR1, GLT8D2, SSR4P1, CTTNBP2NL, GTPBP6, SLC52A1, SPON2, FOXP4, TNFAIP1, ADAMTS14, ZRSR2, RAB32, MVP, DCLK2, LYPD6B,
BMP1, C14orf119, SPATA9, MX2, CD14, ABL1, MLH3, ATOSB, IL22, HEG1, TCF25, EXO5, AADACL2, HAPLN1, DENND2A, ARSD, CPA3, TNFSF9, RSPH3, VPS53, ALDH3B1, DCAF5, EXT1, C1R, LTBP3,
PLEKHO2, ARSI, C3, PACS1, UROD, AGPAT4, KLHL40, ACCS, MBTPS1, CNN1, CLBA1, CDK16, OAS3, AJUBA, MX1, CRYBA1, SHFL, GNPTG, REG3A, MTCL1

Low expression (285):
CD8A, NAALADL2, LHFPL1, DIS3, MS4A8, TMEM105, SLC32A1, KLKB1, AIRIM, MZT1, FUT5, LOC100131655, C6orf118, ACTL6A, DHX29, RBM26, BAALC, ZNF254, PRL, FLT3, CKMT2, LOC100507277, MGAT5, TMEM277P, HGD,
ZNF385C, ENOPH1, ZC3H13, SLC28A1, ATAD3A, LSM2, OR10H1, ERMN, IL36G, RADIL, TMA16, ADIPOQ, SERBP1, SRP9, OBI1, CRISP2, TBCCD1, MRPS30, EEF1E1, KRTAP13-1, IFNW1, NPPA, GSTM5, SNRPC, ZFP30,
MDM2, NCAM2, ZC3H12B, LRRC40, ODF4, IRAG1, H1-4, ATP1A3, ITGA8, TRAV21, SMTNL2, HTN1, BORA, LRRTM1, RYR2, PHGR1, SDE2, ACTL8, CCDC27, TGM6, UBE2U, POLB, UNC13A, ZBTB35, SPMIP8,
CASP16P, KCNK2, PIGW, CSRP3, CALML5, DLEU1, C7, GNL2, LOC284933, GPANK1, UCHL3, CHST8, IGLON5, TMEM108, PHF8, DRC7, MOBP, EXOSC8, TRIM27, CDKN2AIP, HMGB2, B3GNT6, NAF1, DSCAM-AS1, ATP5PF,
SPX, CXorf58, OTX1, MCUR1, FBP2, CARD18, ANO7, ALKBH8, C6orf136, TMEM132B, ART4, CD40LG, TDP2, NELFE, CD33, LINC00029, CLDND2, NUFIP1, CST13P, SRY, HNRNPUL2, PGBD4, BPIFC, FBL, GNAT3,
TLX1, RIOK1, RPTN, FARSB, MRPS18B, GNL1, ATP5MG, MIR4500HG, PDE6B, KLHL1, SDHD, H3C2, CD207, LRRCC1, KLHDC8A, RINT1, HCG18, ZBTB8B, DPY19L2, PA2G4, SNHG12, CHD5, NOP16, IGLV2-14, PIBF1,
IGFL1, ITIH6, RP9, AIMP1, UTP11, SUCLA2, FOXN1, CYYR1, PDZD9, NOL7, ACAP1, C5orf34, GABRR2, CLDN6, MUC13, DBF4, U2AF2, NUF2, GC, IRS4, C2CD4B, LCP1, FAM3D, PSMG4, CLEC2L,
L1TD1, SP4, ACADM, SEMA3D, PTTG3P, CYP4F12, C16orf89, OR4D1, EIF2B5, COLEC11, FCRL3, ACTR3B, PRAME, ZPR1, DACT3, TRIM39, TIMM8B, DYNLT5, FAM81A, CLN8, VDAC3, CENPS, STATH, ASGR2, KRT27,
DNAH6, VARS1, ACE2, ZNF547, SNORA61, THOC7, CPAP, EIF3M, UFM1, EZH2, SPTBN4, ATG3, SCN1A, IMMP1L, DNAI7, SGCG, MIF4GD, ESCO2, RBM11, EMX1, CLRN1, RHPN1-AS1, SVIP, HDDC3, WDFY4,
ABHD16A, POLR1H, JTB, KIF14, FAM131A, SRPRB, NTRK3, CERS1, ZNF91, RRH, CLECL1, GNAT1, LOC100506047, HMBS, TSHZ3, CDCA8, TTC16, PYROXD1, ZNF506, HLA-DRB6, TGDS, KPNA2, CASQ1, COX8A, PUSL1,
OR6W1P, MAD2L1, SLC4A9, C17orf58, ATP5IF1, KRTAP2-1, DUT, YEATS4, UQCC3, DHRS13, AGPAT5, LOC100294362, DMRTC2, CHAC2, UBA2, PNLIPRP1, PAK1IP1, SLC25A19, NDUFAF8, RFPL3S, VPREB3, OSM, DBF4B, DAZAP1, IFNA10,
B4GALNT4, TMEM87A, TRAV40, NPY2R, SLC14A2, RRP7A, FGG, EIF2A, GAS2L2, TEX30
